PMC2878851__F3
Homo sapiens, Harmonizome dataset PFOCR Pathway Figure Associations 2023

Protein Interaction Network Underpins Concordant Prognosis Among Heterogeneous Breast Cancer Signatures (Pathway Figure Optical Character Recognition, )

Study: PMC2878851
Link: https://pfocr.wikipathways.org/figures/PMC2878851__F3.html
Set type: pathway

Genes (21):
- AKT1 (AKT serine/threonine kinase 1)
- APC (APC regulator of Wnt signaling pathway)
- AURKB (aurora kinase B)
- BUB1 (BUB1 mitotic checkpoint serine/threonine kinase)
- CCNB1 (cyclin B1)
- CCNE1 (cyclin E1)
- CDC7 (cell division cycle 7)
- CREBBP (CREB binding lysine acetyltransferase)
- E2F3 (E2F transcription factor 3)
- EN1 (engrailed homeobox 1)
- GINS2 (GINS complex subunit 2)
- MAP4 (microtubule associated protein 4)
- MCM10 (minichromosome maintenance 10 replication initiation factor)
- MCM3 (minichromosome maintenance complex component 3)
- MMP2 (matrix metallopeptidase 2)
- PCNA (proliferating cell nuclear antigen)
- PSMD12 (proteasome 26S subunit, non-ATPase 12)
- PTEN (phosphatase and tensin homolog)
- SPARC (secreted protein acidic and cysteine rich)
- STAT1 (signal transducer and activator of transcription 1)
- TSG101 (tumor susceptibility 101)
